Organism: Homo sapiens
Source: Enrichr library ARCHS4 TFs Coexp
Set type: genes whose expression correlates most with the named gene across public RNA-seq samples
Resource: http://amp.pharm.mssm.edu/archs4

Genes (299):
AC016894.1, AC093716.1, ACOD1, AD000671.6, ADORA2A, AL161905.1, ALOX5AP, APOBEC3C, APOBEC3F, APOBEC3G, ARL6IP5, ARPC2, ATF3, ATP5PF, ATP6V0E1, ATP6V1F, ATP6V1G1, B2M, BACC1, BATF, BATF3, BCL2A1, BIRC3, BUD31, CCL3,
CCL3L1, CCL3L3, CCL4, CCL4L2, CCL5, CCR5, CCRL2, CD2, CD274, CD3D, CD3G, CD40, CD53, CD70, CD83, CD86, CD8A, CD96, CDC26, CFAP68, CH17-8C20.5, CHD1, CKLF, CLDND1, CLEC2B,
CLEC2D, CMAHP, CMC2, COX17, COXFA4L3, CRTAM, CSF2, CSRNP1, CST7, CTD-2192J16.17, CTLA4, CTSW, CXCL8, CYFIP2, CYTIP, DAD1, DAMA-236L13.20, DAPP1, DGUOK, DNAJA1, DNAJB6, DUSP2, DUSP5, EGR2, EIF1,
EIF1AD, EIF2B1, EMC3, EMP3, EOLA1, EOLA2, ERI1, ERVK3-1, EVI2A, FASTKD2, FDX1, FKBP11, FOXP3, FTLP14, GALM, GBP2, GIMAP5, GLA, GNG5, GPR137B, GPR171, GPR183, GPR84, GSTO1, GTF2B,
GTF3C6, GZMB, HCST, ICAM1, ICOS, ID2, IFI27L2, IFNG, IGFLR1, IL10, IL1RN, IL23A, IL2RA, IL2RG, IL32, IRAK2, ISCU, ISG20, ITGAE, IVNS1ABP, JMJD6, KBTBD8, KGD4, KLRC2, KLRC3,
KMO, LACTB, LAG3, LAMTOR5, LILRB4, LIMS1, LIMS3, LPXN, LRRC28, LSM1, LSMEM1, LY96, MAP3K8, MED10, MED4, MFSD11, MRPL33, MTMR8, NAMPTP1, NDUFA1, NDUFA13, NDUFA6, NDUFB3, NDUFV2, NDUFV2P1,
NEDD8, NFKB1, NFKBID, NINJ1, NKG7, NME7, NOP10, NR4A2, NR4A3, NRBF2, OLR1, OSER1, OST4, P2RY10, PARK7, PDE4B, PET100, PIGA, PLAUR, PLK3, PLSCR1, PMF1, POLR2K, POLR3K, PQBP1,
PRDM1, PSMA1, PSMA3, PSMA5, PSMA6, PSMB6, PSMD9, PSME2, PTPN7, PYDC1, PYHIN1, RAMAC, RANP1, RAP1B, RASGEF1B, RBX1, RGCC, RGS10, RGS13, RHEBL1, RIT1, RNASEK-C17orf49, RNF19B, RP11-154D3.1, RP11-204C16.4,
RP11-298A10.1, RP11-311P8.2, RP11-364P2.2, RP11-3K16.1, RP11-465B22.3, RP11-470B22.1, RP11-500M8.7, RP11-550F7.1, RP11-705C15.2, RP11-75L1.2, RP3-370M22.8, RP4-742C19.12, RPF1, RPL5P13, RUNX3, SAMSN1, SAP18, SDAD1, SDHAF2, SEC61B, SELENOK, SELENOT, SEPTIN7P7, SERF2, SERTAD1,
SETP9, SH2D2A, SH3BGRL3, SINHCAFP1, SLAMF7, SNAI1, SNRPB2, SNX9, SOCS3, SPCS1, SQOR, SRA1, SRP14, STAT4, STK17B, STX11, SYTL3, TANK, TBC1D15, TIGIT, TM6SF1, TMEM219, TMEM35B, TMEM50A, TNF,
TNFAIP8, TNFRSF4, TNFRSF9, TNFSF14, TNFSF8, TNIP3, TRAC, TRAF1, TRAJ42, TRAJ47, TRAT1, TRAV13-2, TRAV16, TRAV19, TRAV2, TRAV20, TRAV23DV6, TRAV27, TRAV36DV7, TRAV38-2DV8, TRAV4, TRAV5, TRBC1, TRBC2, TRBJ2-6,
TRBV10-3, TRBV15, TRBV21-1, TRBV3-1, TRBV6-1, TRBV6-3, TRBV9, TRDV3, TREX1, TVP23B, UBE2B, UFM1, UPP1, UQCR11, UTP25, UTP3, XCL1, YPEL5, ZBED2, ZBTB32, ZC3H12D, ZNF267, ZNF331, ZNF671

Gene list: CREM human tf ARCHS4 coexpression
